# increased chromatin silencing at centromere inner repeat

Organism: Schizosaccharomyces pombe
Source: PomBase single-locus phenotype annotations

A cellular process phenotype observed in the vegetative growth phase of the life cycle in which chromatin silencing at centromere inner repeat regions is increased.

Genes whose perturbation gives this phenotype (4):
- epe1 (Jmjc domain-containing protein Epe1): epe1delta (deletion, reporter gene assay) PMID:21215368
- hos2 (class 1 histone deacetylase Hos2): hos2delta (deletion, cell growth assay) PMID:9628926
- leo1 (RNA polymerase II-associated Paf1 complex protein Leo1): leo1delta (deletion, quantitative PCR) PMID:34731638
- mst2 (histone acetyltransferase Mst2): mst2delta (deletion, quantitative PCR) PMID:34731638

Identifier: FYPO:0004541
Synonyms: increased chromatin silencing at centromere imr; increased chromatin silencing at centromere inner repeat during vegetative growth; increased chromatin silencing at centromeric inner repeat region; increased heterochromatin silencing at centromere inner repeat
Parent terms: is a increased chromatin silencing at centromere
